Organism: Homo sapiens
Source: Harmonizome dataset GeneRIF Biological Term Annotations
Set type: biological term
Association: gene-biological term associations from literature-supported statements describing functions of genes
Measurement: association by literature curation

Genes (500):
ABCA1, ABO, ACIN1, ACVRL1, ADAM23, ADAMTS1, ADAMTS8, ADCYAP1, ADHFE1, AGTR1, AKAP12, AKT1, ALX1, ALX3, ANGPTL2, ANKRD18A, ANPEP, APAF1, APC, AR, ARHGAP26, ARID1A, ARNT, ATM, ATP5PB,
ATR, AXIN1, AXIN2, BAMBI, BCL2, BCL2L10, BCL7A, BEX1, BEX2, BMP6, BMP7, BNIP3, BRAF, BRCA1, BRCA2, BRD4, BRINP1, BTG3, BUB1B, C9orf72, CACNA2D3, CADM1, CALCA, CASP3, CASP8,
CASP8AP2, CASR, CAV1, CAVIN3, CCN2, CCNA1, CCND1, CCND2, CD44, CD70, CD99, CDH1, CDH11, CDH13, CDKN1A, CDKN1B, CDKN2A, CDKN2B, CDKN2C, CDKN2D, CDX2, CEBPA, CELA3B, CGN, CHEK2,
CHFR, CHUK, CIITA, CLDN11, CLDN4, CNMD, CNR1, COL1A1, COL1A2, COL4A5, COL4A6, COL9A1, CRABP1, CRABP2, CRYBG1, CST6, CTNNB1, CXCL10, CXCL12, CXXC5, CYB5R2, CYP19A1, CYP1A1, CYP1B1, DAB2,
DACT1, DACT2, DAPK1, DAPK2, DCBLD2, DCC, DDAH2, DEFB4A, DENND2D, DICER1, DIRAS3, DKC1, DKK1, DKK2, DKK3, DKK4, DLC1, DLEC1, DLK1, DNAJC15, DNMT1, DNMT3A, DNMT3B, DNMT3L, DOC2B,
DOK1, DOK7, DUSP22, DUSP6, DYNLRB1, EBF3, ECRG4, EDN2, EDN3, EDNRB, EFEMP1, EGFR, EHMT2, EMP3, ENG, EP300, EPCAM, EPHX1, ERBB2, ERBB3, ERCC3, ERVW-1, ESR1, ESR2, ETS1,
EXT1, EZH2, FANCC, FANCL, FAS, FBLN1, FGFR3, FHIT, FMR1, FOXA2, FOXE1, FOXP3, FRZB, FYN, GADD45A, GATA4, GATA5, GBGT1, GH1, GJC1, GLS2, GNG7, GNMT, GPX1, GPX3,
GREB1, GSTM1, GSTM2, GSTP1, GSTT1, GUCY2C, H19, H4C12, H4C6, HACE1, HHIP, HIC1, HINT1, HLA-A, HLTF, HOPX, HOXA1, HOXA10, HOXA11, HOXA4, HOXA5, HOXA9, HOXA@, HOXB13, HOXB5,
HOXD10, HOXD3, HOXD9, HRAS, HRK, HS3ST2, HSPB1, HSPB7, HTATIP2, HTR2A, ID4, IDH1, IDH2, IDS, IFNG, IGF1R, IGF2, IGFBP1, IGFBP3, IGFBP7, IGFBPL1, IHH, IL10, IL15, IL17A,
IL17F, IL1B, IL27RA, INHA, INTS6P1, IRX1, ITGA4, ITGAL, ITIH5, JUP, KCNQ1OT1, KIF1A, KL, KLF4, KLF5, KLK10, KLLN, KMT2A, KRAS, L1TD1, LARGE1, LATS1, LATS2, LDOC1, LHX6,
LITAF, LPL, LRP1B, LRRC49, LTBP2, MAGEA11, MAGEA9, MAL, MDM2, MECOM, MED15, MEG3, MEST, MGMT, MIF, MIR10A, MIR124-1, MIR125B1, MIR129-1, MIR141, MIR148A, MIR149, MIR152, MIR18B, MIR196B,
MIR200B, MIR212, MIR26A1, MIR29A, MIR29C, MIR31, MIR34A, MIR34B, MIR34C, MIR373, MIR451A, MIR504, MIR663A, MIR9-1, MIRLET7B, MLH1, MMP2, MMP7, MNX1, MSH2, MSH6, MT-CO2, MT1E, MT1G, MT3,
MTHFR, MTR, MTRR, MUC1, MUC2, MUTYH, MX1, MYCN, MYCT1, MYOD1, NAMPT, NAPRT, NDN, NEFL, NELL1, NF2, NID2, NKX3-1, NNAT, NOLC1, NPBWR1, NPPA, NPTX2, NQO1, NR3C1,
OGG1, OPCML, PAK6, PALB2, PARP1, PAX1, PAX5, PAX6, PCDH10, PCDH17, PCDHGB6, PCSK6, PDE4C, PDLIM4, PDX1, PEBP1, PENK, PF4, PGR, PIK3CG, PITX2, PIWIL1, PLK5, POPDC1, POPDC3,
POU3F1, POU5F1, PPARG, PPARGC1A, PPP1R13B, PPP2R2B, PRDM2, PROM1, PROX1, PRSS21, PRSS3, PRTFDC1, PTEN, PTGER2, PTGS2, PTK2, PTPN6, PTPRG, PTPRN, PTX3, PYCARD, RAF1, RAMP2, RARA, RARB,
RARRES1, RASAL1, RASL10A, RASSF1, RASSF10, RASSF2, RASSF5, RB1, RBP1, RECK, RHOB, RHOBTB2, ROBO1, RPRM, RPS14, RPS6KA6, RRAD, RTN4R, RUNX2, RUNX3, SCGB3A1, SEPTIN9, SERPINB5, SFN, SFRP1,
SFRP2, SFRP4, SFRP5, SHH, SHOX2, SKOR2, SLC18A2, SLC19A1, SLC19A3, SLC26A4, SLC5A8, SLC6A4, SLC9A1, SLIT2, SMAD4, SMARCB1, SMYD3, SNRPN, SNURF, SOCS1, SOCS3, SOCS6, SOX1, SOX17, SOX2,
SOX9, SP1, SP3, SPART, SPINT2, SPRY2, SST, SSTR4, STAT3, STK3, STK4, SYK, SYNE1, TAC1, TACR1, TAGLN, TCF21, TCF7L2, TERT, TES, TET2, TFAP2E, TFF3, TFPI2, TGFBR2,
TGIF1, THAP10, THBS1, THBS4, THRB, TIMP2, TIMP3, TJP1, TMCO5A, TMEFF2, TMEM25, TNFRSF10A, TNFRSF10C, TOB1, TP53, TP53BP1, TP73, TPM1, TRARG1, TRIM33, TSC2, TSHR, TUSC1, TWIST1, UCHL1,
UGT1A10, UNC5D, VEGFA, VHL, VIM, VSNL1, VTRNA2-1, WIF1, WNK2, WNT1, WNT2, WNT5A, WT1, WWOX, WWTR1, XAF1, XPC, XRCC1, XRCC5, YY1, ZAR1, ZBTB16, ZBTB20, ZIC1, ZMYND10

Gene set: hypermethylation
